Organism: Rattus norvegicus
Source: Gene Ontology annotations
Aspect: biological process
Evidence codes: IBA biological aspect of ancestor; IEA electronic annotation; IMP mutant phenotype; ISO sequence orthology; ISS sequence or structural similarity

Genes annotated directly (5):
- Sesn2 (sestrin 2): involved in, IBA; IEA; ISO
- Hnf1a (HNF1 homeobox A): involved in, IMP PMID:21874357
- Ubr2 (ubiquitin protein ligase E3 component n-recognin 2): involved in, IEA; ISO
- Klhl22 (kelch-like family member 22): involved in, ISS; ISO
- Rptor (regulatory associated protein of MTOR, complex 1): involved in, IEA; ISO

Genes annotated directly: involved in, ISO (6):
Ep300, Lars1, Mtor, Rragd, Stambpl1, Ubr1

GO term: cellular response to L-leucine
Any process that results in a change in state or activity of a cell (in terms of movement, secretion, enzyme production, gene expression, etc.) as a result of a L-leucine stimulus.
Identifier: GO:0071233
Parent terms: is a response to L-leucine; is a cellular response to amino acid stimulus; is a cellular response to nitrogen compound; is a cellular response to oxygen-containing compound
